Organism: Saccharomyces cerevisiae S288C
Source: Saccharomyces Genome Database phenotype annotations

Genes whose perturbation gives this phenotype (1):
- UTH1 (SUN family protein UTH1): null, classical genetics, normal post-log-phase and rapamycin-induced mitophagy PMID:23910823

Phenotype: mitophagy: normal
A form of autophagy selective for mitochondria that occurs in response to starvation, damage or during a shift in environmental conditions. The process can be further subdivided into micromitophagy, the engulfment of a cluster of mitochondria at the vacuole surface, and macromitophagy, the sequestration of individual mitochondria by a double-membrane vesicle, followed by fusion with the vacuole.
